microRNA set: AUCAGCA
Species: Homo sapiens
Database: miEAA, miRBase Seed family mature

microRNAs (1):
- hsa-miR-3617-3p
